Gene group: Proteasome beta subunits (PSM20SB)
Species: Drosophila melanogaster
Database: FlyBase gene groups
Identifier: FBgg0001456
Parent terms: subgroup of Proteasome core subunits (PSM20S)
Child terms with annotated genes: Proteasome endopeptidases (T1P) (7); Proteasome non-catalytic beta subunits (PSM20SB-NC) (6)

Proteasome endopeptidases (T1P) (7):
Prosbeta5R1, Prosbeta5R2, Prosbeta2R1, Prosbeta1, Prosbeta2R2, Prosbeta5, Prosbeta2

Proteasome non-catalytic beta subunits (PSM20SB-NC) (6):
- Prosbeta3 (Proteasome beta3 subunit)
- Prosbeta4 (Proteasome beta4 subunit)
- Prosbeta4R1 (Proteasome beta4 subunit-related 1)
- Prosbeta4R2 (Proteasome beta4 subunit-related 2)
- Prosbeta6 (Proteasome beta6 subunit)
- Prosbeta7 (Proteasome beta7 subunit)
